# endodermal cell differentiation (GO:0035987)

Organism: Danio rerio
Source: FishEnrichr library GO Biological Process GeneRIF Predicted zscore
Set type: genes predicted for the term from their co-expression with genes already linked to it

Genes (57):
- gpc4 (glypican 4)
- cdh1 (cadherin 1, type 1, E-cadherin (epithelial))
- erbb3a (erb-b2 receptor tyrosine kinase 3a)
- notch3 (notch receptor 3)
- creb3l2 (cAMP responsive element binding protein 3 like 2)
- ptbp1a (polypyrimidine tract binding protein 1a)
- sulf1 (sulfatase 1)
- cdon (cell adhesion associated, oncogene regulated)
- fzd7a (frizzled class receptor 7a)
- inppl1a (inositol polyphosphate phosphatase like 1a)
- jupa (junction plakoglobin a)
- sparc (secreted protein, acidic, cysteine-rich (osteonectin))
- vangl2 (VANGL planar cell polarity protein 2)
- prpf8 (pre-mRNA processing factor 8)
- e2f1 (E2F transcription factor 1)
- gspt1l (G1 to S phase transition 1, like)
- plxnb2a.1 (plexin b2a, tandem duplicate 1)
- igf2bp1 (insulin like growth factor 2 mRNA binding protein 1)
- sox2 (SRY-box transcription factor 2)
- sox11b (SRY-box transcription factor 11b)
- smo (smoothened, frizzled class receptor)
- sox9a (SRY-box transcription factor 9a)
- yap1 (Yes1 associated transcriptional regulator)
- col18a1a (collagen type XVIII alpha 1 chain a)
- ism1 (isthmin 1)
- dld (deltaD)
- amotl2a (angiomotin like 2a)
- net1 (neuroepithelial cell transforming 1)
- tp63 (tumor protein p63)
- col1a1b (collagen, type I, alpha 1b)
- col2a1b (collagen, type II, alpha 1b)
- grhl1 (grainyhead like transcription factor 1)
- myh9a (myosin, heavy chain 9a, non-muscle)
- tfap2c (transcription factor AP-2 gamma (activating enhancer binding protein 2 gamma))
- smarca4a (SWI/SNF related BAF chromatin remodeling complex subunit ATPase 4a)
- id1 (inhibitor of DNA binding 1, HLH protein)
- lum (lumican)
- dusp6 (dual specificity phosphatase 6)
- boc (BOC cell adhesion associated, oncogene regulated)
- cemip2 (cell migration inducing hyaluronidase 2)
- hapln1a (hyaluronan and proteoglycan link protein 1a)
- ephb4b (eph receptor B4b)
- plod1a (procollagen-lysine, 2-oxoglutarate 5-dioxygenase 1a)
- cd2ap (CD2 associated protein)
- ackr3b (atypical chemokine receptor 3b)
- ctnna1 (catenin alpha 1)
- ajuba (ajuba LIM protein)
- dlx3b (distal-less homeobox 3b)
- gli2a (GLI family zinc finger 2a)
- crabp2a (cellular retinoic acid binding protein 2, a)
- wls (Wnt ligand secretion mediator)
- cad (carbamoyl-phosphate synthetase 2, aspartate transcarbamylase, and dihydroorotase)
- tnpo2a (transportin 2a)
- epha4a (eph receptor A4a)
- tp53bp2a (tumor protein p53 binding protein, 2a)
- pard6gb (par-6 family cell polarity regulator gamma b)
- arf1 (ARF GTPase 1)
